Organism: Homo sapiens
Source: Enrichr library Rare Diseases GeneRIF Gene Lists
Set type: genes associated with a disease
Resource: https://www.ncbi.nlm.nih.gov/gene/about-generif

Genes (51):
ABCC9 BAG3 CASZ1 CAVIN4 CHRM2 CSRP3 CTNNA3 DES DSC2 DSG2 EMD FBXO32 FLNC GATA4 GATA5 GATA6 GATAD1 HAND1 HFE HSPA1B ITGB1BP2 KCNJ12 KCNQ1 LMNA LMOD2
MTOR MYBPC3 MYH6 MYH7 MYL2 MYOZ1 MYOZ2 NKX2-5 OBSCN PDE2A PDE3A PDLIM3 PLN PRKACA RBM20 SCN5A TBX20 TBX5 TCAP TMOD1 TNNC1 TNNI3 TNNT2 TPM1 TTN
ZBTB17

Set: Familial dilated cardiomyopathy
